# trigeminal neuralgia

Organism: Rattus norvegicus
Source: Alliance of Genome Resources disease annotations
Evidence codes: IDA direct assay; IEA electronic annotation; IEP expression pattern

A syndrome characterized by recurrent episodes of excruciating pain lasting several seconds or longer in the sensory distribution of the TRIGEMINAL NERVE. Pain may be initiated by stimulation of trigger points on the face, lips, or gums or by movement of facial muscles or chewing. Associated conditions include MULTIPLE SCLEROSIS, vascular anomalies, ANEURYSMS, and neoplasms. (Adams et al., Principles of Neurology, 6th ed, p187)

Associated genes (6):
- Bdnf (brain-derived neurotrophic factor): marker, IEP PMID:32193501
- Cdk5 (cyclin-dependent kinase 5): implicated, IDA PMID:21161138
- Cdk5r1 (cyclin-dependent kinase 5 regulatory subunit 1): marker, IEP PMID:21161138
- Gabrg1 (gamma-aminobutyric acid type A receptor subunit gamma 1): implicated via orthology, IEA based on Gabrg1 (Mmu)
- Mir125a (microRNA 125a): marker, IEP PMID:25380251
- Ntrk2 (neurotrophic receptor tyrosine kinase 2): marker, IEP PMID:32193501

Identifier: DOID:12098
Synonyms: epileptiform neuralgia; epileptiform neuralgias; Fothergill disease; Idiopathic Trigeminal Neuralgia; idiopathic trigeminal neuralgias; Secondary Trigeminal Neuralgia
Parent terms: is a syndrome; is a trigeminal nerve disease
